Organism: Danio rerio
Source: FishEnrichr library GO Biological Process 2018
Set type: genes annotated to a Gene Ontology biological process

Genes (17):
- ophn1 (oligophrenin 1)
- syt8 (synaptotagmin VIII)
- gak (cyclin G associated kinase)
- sgip1b (SH3GL interacting endocytic adaptor 1b)
- cltb (clathrin, light chain B)
- fcho1 (FCH and mu domain containing endocytic adaptor 1)
- syt1b (synaptotagmin Ib)
- sgip1a (SH3GL interacting endocytic adaptor 1a)
- syt1a (synaptotagmin Ia)
- fcho2 (FCH and mu domain containing endocytic adaptor 2)
- syt2a (synaptotagmin IIa)
- inpp5f (inositol polyphosphate-5-phosphatase F)
- syt5a (synaptotagmin Va)
- syt5b (synaptotagmin Vb)
- clta (clathrin, light chain A)
- dnajc6 (DnaJ heat shock protein family (Hsp40) member C6)
- si:ch211-233a24

Gene list: clathrin-dependent endocytosis (GO:0072583)
